Gene list: Monkeypox virus putative monoglyceride lipase
Species: Homo sapiens
Database: Enrichr library Virus-Host PPI P-HIPSTer 2020
Set type: human proteins that interact, or are predicted to interact, with a virus or viral protein
Resource: http://phipster.org/

Genes (10):
- STAT1 (signal transducer and activator of transcription 1)
- GRB2 (growth factor receptor bound protein 2)
- STAT3 (signal transducer and activator of transcription 3)
- PAICS (phosphoribosylaminoimidazole carboxylase and phosphoribosylaminoimidazolesuccinocarboxamide synthase)
- EP300 (EP300 lysine acetyltransferase)
- MGLL (monoglyceride lipase)
- PSMD4 (proteasome 26S subunit ubiquitin receptor, non-ATPase 4)
- ATM (ATM serine/threonine kinase)
- SRC (SRC proto-oncogene, non-receptor tyrosine kinase)
- SIRT1 (sirtuin 1)
